Organism: Homo sapiens
Source: Harmonizome dataset DGIdb Drug Targets 2026
Set type: drug
Association: protein-drug associations by data aggregation and curation
Measurement: association by data aggregation

Genes (15):
- HDAC11 (histone deacetylase 11)
- HDAC7 (histone deacetylase 7)
- HDAC10 (histone deacetylase 10)
- HDAC5 (histone deacetylase 5)
- HDAC4 (histone deacetylase 4)
- HDAC9 (histone deacetylase 9)
- HDAC8 (histone deacetylase 8)
- HDAC2 (histone deacetylase 2)
- HDAC3 (histone deacetylase 3)
- ALOX15B (arachidonate 15-lipoxygenase type B)
- HDAC1 (histone deacetylase 1)
- HDAC6 (histone deacetylase 6)
- KDM4E (lysine demethylase 4E)
- BAZ2B (bromodomain adjacent to zinc finger domain 2B)
- EHMT2 (euchromatic histone lysine methyltransferase 2)

Gene list: HINOKITIOL
Link: https://dgidb.org/results?searchType=drug&searchTerms=HINOKITIOL
